Organism: Homo sapiens
Source: DisGeNET, curated associations
Class: Mental or Behavioral Dysfunction

Associated genes (99):
- ACHE (acetylcholinesterase (Yt blood group)): score 0.40; CTD; 2 papers
- APOE (apolipoprotein E): score 0.40; CTD; 9 papers
- APP (amyloid beta precursor protein): score 0.40; CTD; 35 papers
- BCHE (butyrylcholinesterase): score 0.40; CTD; 1 papers
- BDNF (brain derived neurotrophic factor): score 0.40; CTD; 1 papers
- ACE (angiotensin I converting enzyme): score 0.40; CTD; 5 papers
- ESR1 (estrogen receptor 1): score 0.40; CTD; 1 papers
- MAPT (microtubule associated protein tau): score 0.40; CTD; 7 papers
- PRNP (prion protein (Kanno blood group)): score 0.40; CTD; 1 papers
- PSEN1 (presenilin 1): score 0.40; CTD; 13 papers
- PSEN2 (presenilin 2): score 0.40; CTD; 3 papers
- TNF (tumor necrosis factor): score 0.40; CTD; 1 papers
- BACE1 (beta-secretase 1): score 0.40; CTD; 1 papers
- TREM2 (triggering receptor expressed on myeloid cells 2): score 0.40; CTD; 2 papers
- IL1B (interleukin 1 beta): score 0.39; CTD; 1 papers
- CLU (clusterin): score 0.37; CTD; 3 papers
- IGF1 (insulin like growth factor 1): score 0.37; CTD; 1 papers
- MTHFR (methylenetetrahydrofolate reductase): score 0.37; CTD; 1 papers
- CST3 (cystatin C): score 0.35; CTD; 2 papers
- IDE (insulin degrading enzyme): score 0.35; CTD; 1 papers
- LEP (leptin): score 0.35; CTD; 1 papers
- APOC1 (apolipoprotein C1): score 0.34; CTD; 2 papers
- CHRNA7 (cholinergic receptor nicotinic alpha 7 subunit): score 0.34; CTD; 1 papers
- BCL2 (BCL2 apoptosis regulator): score 0.33; CTD; 1 papers
- IGF1R (insulin like growth factor 1 receptor): score 0.33; CTD; 1 papers
- NOS3 (nitric oxide synthase 3): score 0.33; CTD; 2 papers
- TOMM40 (translocase of outer mitochondrial membrane 40): score 0.33; CTD; 4 papers
- CYP2D6 (cytochrome P450 family 2 subfamily D member 6 (gene/pseudogene)): score 0.32; CTD; 1 papers
- PPARG (peroxisome proliferator activated receptor gamma): score 0.32; CTD; 3 papers
- TPI1 (triosephosphate isomerase 1): score 0.32; CTD; 1 papers
- PICALM (phosphatidylinositol binding clathrin assembly protein): score 0.32; CTD; 2 papers
- ABCA7 (ATP binding cassette subfamily A member 7): score 0.32; CTD; 2 papers
- SLC30A6 (solute carrier family 30 member 6): score 0.32; CTD; 1 papers
- ADAM10 (ADAM metallopeptidase domain 10): score 0.31; CTD; 1 papers
- BIN1 (bridging integrator 1): score 0.31; CTD; 1 papers
- HFE (homeostatic iron regulator): score 0.31; CTD; 2 papers
- HMOX1 (heme oxygenase 1): score 0.31; CTD; 1 papers
- IGF2 (insulin like growth factor 2): score 0.31; CTD; 1 papers
- INSR (insulin receptor): score 0.31; CTD; 1 papers
- RELN (reelin): score 0.31; CTD; 1 papers
- SOD2 (superoxide dismutase 2): score 0.31; CTD; 1 papers
- TFAM (transcription factor A, mitochondrial): score 0.31; CTD; 1 papers
- NCSTN (nicastrin): score 0.31; CTD; 1 papers
- CD2AP (CD2 associated protein): score 0.31; CTD; 3 papers
- WWOX (WW domain containing oxidoreductase): score 0.31; CTD; 1 papers
- A2M (alpha-2-macroglobulin): score 0.30; CTD; 3 papers
- AMFR (autocrine motility factor receptor): score 0.30; CTD; 1 papers
- ATP5F1A (ATP synthase F1 subunit alpha): score 0.30; CTD; 1 papers
- BAX (BCL2 associated X, apoptosis regulator): score 0.30; CTD; 1 papers
- CALM1 (calmodulin 1): score 0.30; CTD; 1 papers
- CASP3 (caspase 3): score 0.30; CTD; 1 papers
- CD33 (CD33 molecule): score 0.30; CTD; 2 papers
- CHRNB2 (cholinergic receptor nicotinic beta 2 subunit): score 0.30; CTD; 1 papers
- TPP1 (tripeptidyl peptidase 1): score 0.30; CTD; 1 papers
- CR1 (complement C3b/C4b receptor 1 (Knops blood group)): score 0.30; CTD; 2 papers
- CRH (corticotropin releasing hormone): score 0.30; CTD; 1 papers
- DHCR24 (24-dehydrocholesterol reductase): score 0.30; CTD; 1 papers
- DPYSL2 (dihydropyrimidinase like 2): score 0.30; CTD; 1 papers
- EIF2S1 (eukaryotic translation initiation factor 2 subunit alpha): score 0.30; CTD; 1 papers
- ENO1 (enolase 1): score 0.30; CTD; 1 papers
- EPHA1 (EPH receptor A1): score 0.30; CTD; 2 papers
- F2 (coagulation factor II, thrombin): score 0.30; CTD; 1 papers
- GSK3B (glycogen synthase kinase 3 beta): score 0.30; CTD; 2 papers
- HLA-DRB5 (major histocompatibility complex, class II, DR beta 5): score 0.30; CTD; 1 papers
- IGF2R (insulin like growth factor 2 receptor): score 0.30; CTD; 1 papers
- INS (insulin): score 0.30; CTD; 2 papers
- INPP5D (inositol polyphosphate-5-phosphatase D): score 0.30; CTD; 1 papers
- MAOB (monoamine oxidase B): score 0.30; CTD; 2 papers
- MPO (myeloperoxidase): score 0.30; CTD; 1 papers
- NPY (neuropeptide Y): score 0.30; CTD; 1 papers
- PLAU (plasminogen activator, urokinase): score 0.30; CTD; 0 papers
- PLCG2 (phospholipase C gamma 2): score 0.30; CTD; 1 papers
- PYY (peptide YY): score 0.30; CTD; 1 papers
- NECTIN2 (nectin cell adhesion molecule 2): score 0.30; CTD; 3 papers
- SLC2A4 (solute carrier family 2 member 4): score 0.30; CTD; 1 papers
- TF (transferrin): score 0.30; CTD; 2 papers
- VEGFA (vascular endothelial growth factor A): score 0.30; CTD; 1 papers
- VSNL1 (visinin like 1): score 0.30; CTD; 1 papers
- SLC30A4 (solute carrier family 30 member 4): score 0.30; CTD; 1 papers
- ADAMTS1 (ADAM metallopeptidase with thrombospondin type 1 motif 1): score 0.30; CTD; 1 papers
- PGRMC1 (progesterone receptor membrane component 1): score 0.30; CTD; 1 papers
- CYP46A1 (cytochrome P450 family 46 subfamily A member 1): score 0.30; CTD; 1 papers
- ARC (activity regulated cytoskeleton associated protein): score 0.30; CTD; 1 papers
- GAPDHS (glyceraldehyde-3-phosphate dehydrogenase, spermatogenic): score 0.30; CTD; 1 papers
- PCDH11X (protocadherin 11 X-linked): score 0.30; CTD; 1 papers
- ABI3 (ABI family member 3): score 0.30; CTD; 1 papers
- MS4A4A (membrane spanning 4-domains A4A): score 0.30; CTD; 1 papers
- CASS4 (Cas scaffold protein family member 4): score 0.30; CTD; 1 papers
- IQCK (IQ motif containing K): score 0.30; CTD; 1 papers
- MIR100 (microRNA 100): score 0.30; CTD; 1 papers
- MIR146A (microRNA 146a): score 0.30; CTD; 2 papers
- MIR296 (microRNA 296): score 0.30; CTD; 1 papers
- MIR375 (microRNA 375): score 0.30; CTD; 1 papers
- MIR505 (microRNA 505): score 0.30; CTD; 1 papers
- MIR766 (microRNA 766): score 0.30; CTD; 1 papers
- MIR708 (microRNA 708): score 0.30; CTD; 1 papers
- SNAR-I (small NF90 (ILF3) associated RNA I): score 0.30; CTD; 1 papers
- MIR3622B (microRNA 3622b): score 0.30; CTD; 1 papers
- MIR4467 (microRNA 4467): score 0.30; CTD; 1 papers

Disease: Presenile dementia
UMLS: C0011265
